Organism: Homo sapiens
Source: DisGeNET, curated associations
Class: Disease or Syndrome

Associated genes (5):
- DBT (dihydrolipoamide branched chain transacylase E2): score 0.31; CTD; 0 papers
- BCAT2 (branched chain amino acid transaminase 2): score 0.30; CTD; 1 papers
- BCKDHA (branched chain keto acid dehydrogenase E1 subunit alpha): score 0.30; CTD; 0 papers
- BCKDHB (branched chain keto acid dehydrogenase E1 subunit beta): score 0.30; CTD; 0 papers
- PPM1K (protein phosphatase, Mg2+/Mn2+ dependent 1K): score 0.30; CTD; 0 papers

Disease: Maple Syrup Urine Disease, Thiamine Responsive
UMLS: C0751285
